# Rapamycin

Organism: Mus musculus
Source: miEAA, SM2miR mature

microRNAs (3):
mmu-miR-29c-3p, mmu-miR-29a-3p, mmu-miR-29b-3p
